Organism: Mus musculus
Source: miEAA, miRPathDB GO Biological process mature

microRNAs (1):
mmu-miR-142a-5p

microRNA set: regulation of chemotaxis
